Organism: Homo sapiens
Source: Harmonizome dataset TISSUES Text-mining Tissue Protein Expression Evidence Scores
Set type: tissue
Association: protein-tissue associations from automated text-mining of biomedical literature
Measurement: association by text-mining

Genes (692):
CS, INS, MSTN, FBXO32, PFKM, DNAH8, MSLNL, MB, DMD, GNE, ASPSCR1, MYBPC1, HK1, IGF1, PYGB, PYGL, PYGM, HADH, UCP3, MYOG, MYOD1, HK2, KIN, MDH1, MDH2,
MYH6, AKT1, ATIC, ATP2A1, RPS6KB1, SRCIN1, ZFPM1, SLC16A4, SLC16A3, IRS1, GAA, EIF4EBP1, TBC1D1, INSR, RPS6, PPARGC1A, MTOR, CST7, TBC1D4, ACHE, YIPF1, RYR1, CAMP, CACNA1S, TSPAN7,
LPL, HADHA, ACACB, PIK3C2A, NOTCH1, OGDH, CAPN3, SGCA, CKM, BMP2K, MYF6, AK1, MLX, IL6, DYSF, PPARG, TTN, EXT1, CASQ1, LAX1, CA3, TFAM, EEF2, TRIM63, MYL1,
MYH2, PAX7, SOD2, COX4I1, ANO5, MYH1, FOXO1, CRP, MYL12A, UTRN, MUSK, PKLR, MYF5, DVL1, LDHA, PKM, CASQ2, BCHE, LEP, MCM8, MYL2, BAG2, CAT, ATP2A2, QDPR,
WT1, CHRDL1, UCP2, RING1, PVALB, NOS3, MYH13, SHBG, SLC2A1, HSPA4, IGFBP3, CARD16, TPM2, SLC16A1, DAG1, TPM1, MSH4, EDC4, FOXO3, SELENON, MYRF, GOT2, PABPN1, SYPL2, TNNT2,
NR3C1, AR, TM4SF18, IGLL5, TNF, MVB12B, PTH, PRKAB1, LMNA, HBA2, AP2A2, FSTL3, TRIM43, AKT2, JMJD6, GAPDH, WFIKKN2, ZFYVE1, GPX1, GPX5, PNMA2, SLN, GPX4, LDHB, UBE2K,
LIPE, NRF1, CYP4F22, VEGFA, CD36, NDUFB6, MFN2, PMP22, MGAM, MYH7, ALB, XG, DNM2, ETV3, GUSB, ENO3, ACE, NEB, CAPN2, RPAIN, PRSS21, BAG1, CAST, ALPG, ALPL,
ALPP, HSPA1A, SLC25A4, CRYAB, FST, IRS2, CTSC, SLC27A1, CAV3, CTSB, MTM1, GDF6, SOCS3, PPARA, CKB, AMPD1, ARL2BP, SGCG, COL5A1, RDH11, NOS1, FRMD6, MYOT, MAP1LC3B, CAPN15,
LCA10, GLB1, DEGS1, GOT1, CNTF, LDHC, IGFBP4, FKRP, LY86, DUX4L6, ZC3H12D, CALCA, ABCC2, GCG, CISD1, BNIP3, ACKR1, SIRT1, PIK3CB, LIPG, GYG1, CD68, LRRC41, TES, F2,
MMP2, NRBP2, HIF1A, FGF7, SKI, RINL, ELOVL6, PLN, NAA60, VCP, ADGRV1, DPP7, CHRND, ACTB, SCARB2, SMUG1, BMP2, AGAP2, HGS, JUN, LEPR, EPB41L1, LDHAL6A, ALKBH1, ACTG1,
G6PD, VDR, LAMA2, ADIPOR1, RPP21, WTIP, ADO, POMC, SCARB1, LBX1, TFB2M, PNPLA2, IGLV3-9, GYS1, PLIN1, NIPSNAP2, MED18, RDH13, ACP3, HYLS1, SLC2A4, ACVR2B, SGCD, UBE2H, MIIP,
PROX2, FKBP1A, KLK4, PRRC2A, SRMS, CKMT2, MBD3L2, FRG2, SHD, BGLAP, MYLK2, CHAT, GLUL, CTSD, NCAM1, UCP1, CASP3, ARPP21, PRKAG3, GSR, DES, STAT3, BBS2, RYR3, DNAJC22,
MRTFB, ANO10, STK11, SPTB, CARNS1, CHKB, TNFRSF1B, DNM1L, COMP, BIN2, TCF15, SIX1, MEF2C, IGLV6-57, NAT10, TEAD1, BDNF, RPS6KA1, FUT2, CTDP1, TNC, UBE3B, MYEF2, CSRP3, ARIH2,
DMRTA1, KCNIP3, CD79A, COL7A1, RRAD, PRIMA1, PGM2L1, IGHMBP2, STRADA, RBPJ, MTX1, HSPA8, TEF, SLC2A12, CTSL, EMD, COQ8A, FNDC5, FBXO40, GH1, H6PD, MFN1, CTRL, FHL1, RFXANK,
FXN, SULT2A1, SACS, MYL6B, DUX4L8, PFKL, CNTFR, KNG1, ACTC1, LIX1, CARS1, PTPN1, RNASEH2A, AMIGO2, MYH4, TAC1, PLIN5, NMT1, PRKAB2, ACTA1, INHBC, SLC38A2, CKMT1A, HSPD1, CBY1,
SMARCD2, FYB1, SRL, WIZ, GABARAPL1, MLYCD, LATS2, PDHX, HMOX1, MRO, CCL2, C1QA, SPAG8, LDHAL6B, MIR107, UQCRB, FRG2B, SNRNP27, SDHA, TBPL1, MCAT, REPS2, ACOT2, TAS1R1, MAS1,
FTO, COL6A1, MON1A, SESN3, MRC2, BCS1L, MPO, IL1B, CACNA1A, NAA10, CALM2, CALM3, HSPG2, TMEM259, CALM1, LARS1, CDKN1C, CKMT1B, SZRD1, RCAN1, NUAK2, COX15, PRSS3, XIRP2, ADRB2,
GAST, PTN, MIR133B, PLIN2, MKNK1, NDUFS4, FAS, EPO, SLC27A4, FN1, TSKU, ITGA2, TKT, NMS, CD59, KAT2B, TNFRSF1A, CLCN4, COQ9, FGGY, UBE2E2, SRF, AMY2A, ZNF484, SRPRA,
STIM2, SP9, FRG1, ADIPOR2, MYLK, NNMT, SIX2, EEF2K, AGPAT2, XIRP1, PSMA6, HBA1, STIM1, PPARGC1B, ATP2C1, IL1RN, GSAP, HPS3, FUT3, COX6C, TUFM, CPN1, ATP1B2, FGF2, USP28,
RIPK4, PTK2, JMJD1C, CSN1S1, EIF4E, VIT, COX11, CTSS, NFATC1, DDIT4L, PKNOX1, SRP72, OSTN, TSPAN2, GSK3A, SHF, NCOA1, MYBPC2, UQCRC1, MMP9, RTN2, SIRT3, TNRC6A, SOST, ANO7L1,
SLC2A11, SLC17A5, COX6A1, CRAT, KCNJ11, GJB1, VCL, AP1M2, SLC13A4, DECR1, SIX3, FXYD1, PCNA, MID1, RRAGB, CFL1, RNF112, FOS, CHRNA1, MRPL58, TIMP1, ACADVL, CHM, ACRV1, LOXL1,
SETX, AP2M1, NECTIN1, SNAP25, CASK, MAVS, TAC4, TFB1M, SLC2A5, NVL, CEBPZ, OMG, ZNF675, LMNB1, GPAA1, RUVBL2, DOK7, ATG12, GJB6, NUTM1, CHUK, COL6A2, RAB35, RNF11, PSME1,
SESN1, FBXO42, MIR181C, CCN1, ATP5F1A, KCNK6, SP6, RNF25, CDC16, DNAJB6, RPGRIP1L, SCGB1D1, COL6A3, MBD1, PERP, GLG1, RNF34, PGK1, PCYT1A, MPIG6B, NTS, LSS, GLO1, NTF4, CAV2,
VIM, MYL3, APOA4, TFG, LPA, PRG4, KCTD15, DPT, GSTM1, GNPDA2, MEF2D, NOCT, PGAM2, GCOM1, BAG5, MYH8, TMEM18, FBL, THTPA, REG3G, VEGFB, C9, A4GALT, EWSR1, DSPP,
AMBP, REL, HSPA9, MTCH2, CYCS, PRELP, NGDN, NDUFA9, LY96, PLA2G1B, CEBPD, CTSH, FBLL1, ATG4B, IAPP, RHO, HAS1, MT1H, MYL9, ZDHHC17, PLXNA2, TGM4, PGM5, PFKP, HDAC4,
BDH1, SH2B1, KDR, RPS6KA5, FBXW2, HIP1R, NEBL, CHRDL2, TNNT1, DPM1, DENR, WDR1, TPP2, MAG, PPP3CA, MT1F, LDB3, ATP1A2, TNS3, NEDD4, NFAT5, ACADL, COX5B, NCS1, GPR83,
SESN2, CHAD, CERS5, PITX1, GAD2, PGC, ATF4, ODF1, MYH3, TPTE, SREBF1, LCOR, UST, AQP4, DBI, ZDHHC23, CRYM, ACAA2, NOB1, TTR, GDF2, APOA1, HOXD8, SLC5A11, ABHD16A,
DDIT4, SCN4A, HOXC4, HOXC10, ROCK1P1, HSD11B1, NSD2, HDC, S100A4, ITGA7, AIRE, CERS1, B2M, MAP1S, PDIA6, MSTO1, ATAD3C

Gene set: extensor
A muscle that, upon contraction, tends to straighten a limb. The antagonist of a flexor muscle. (BRENDA Tissue and Enzyme Source Ontology, BTO_0000151)
